Organism: Homo sapiens
Source: Human Protein Atlas

Genes (406):
- MESP1: (cell type enhanced, 76.2 nCPM)
- SMIM28 (small integral membrane protein 28): (cell type enhanced, 1.1 nCPM)
- KIF5C: (cell type enhanced, 246.9 nCPM)
- ENSG00000286268: (cell type enhanced, 6.1 nCPM)
- ITGB8: (cell type enhanced, 2649.4 nCPM)
- LPAR3: (cell type enhanced, 84.4 nCPM)
- KLF5: (cell type enhanced, 1230.0 nCPM)
- GLYATL2: (cell type enhanced, 59.8 nCPM)
- SLC18A2: (cell type enhanced, 307.0 nCPM)
- CSGALNACT1: (cell type enhanced, 1418.7 nCPM)
- HOXA13 (homeobox A13): (cell type enhanced, 44.5 nCPM)
- POU5F1B: (cell type enhanced, 1.6 nCPM)
- ACADL: (cell type enhanced, 318.0 nCPM)
- MDFIC2: (cell type enhanced, 10.4 nCPM)
- PRKX: (cell type enhanced, 423.0 nCPM)
- SLC7A2: (cell type enhanced, 574.1 nCPM)
- HAP1 (huntingtin associated protein 1): (cell type enhanced, 155.3 nCPM)
- SLC35D4: (cell type enhanced, 389.0 nCPM)
- C2CD4A: (group enriched, 193.6 nCPM)
- KCNN2: (cell type enhanced, 174.5 nCPM)
- SLC22A3: (cell type enhanced, 647.1 nCPM)
- CYP4F22: (cell type enhanced, 44.0 nCPM)
- ARHGEF38: (cell type enhanced, 439.2 nCPM)
- PDE4D: (cell type enhanced, 7016.6 nCPM)
- SLCO5A1: (cell type enhanced, 166.2 nCPM)
- CDK19: (cell type enhanced, 598.1 nCPM)
- RWDD2A: (cell type enhanced, 44.2 nCPM)
- MMP26: (group enriched, 202.8 nCPM)
- AMD1: (cell type enhanced, 1120.8 nCPM)
- DLX5: (group enriched, 132.7 nCPM)
- SLC46A2: (cell type enhanced, 29.8 nCPM)
- RAB6D: (cell type enhanced, 2.3 nCPM)
- ENSG00000288695: (cell type enhanced, 2.7 nCPM)
- UNC13B: (cell type enhanced, 845.4 nCPM)
- KIF13B: (cell type enhanced, 1048.8 nCPM)
- IDO1: (cell type enhanced, 365.3 nCPM)
- MPPED2: (cell type enhanced, 843.4 nCPM)
- APELA: (cell type enhanced, 9.4 nCPM)
- SLC45A3: (cell type enriched, 561.5 nCPM)
- VTCN1: (cell type enhanced, 117.7 nCPM)
- H2BC5: (cell type enhanced, 449.9 nCPM)
- STYK1: (cell type enhanced, 90.6 nCPM)
- TTC6: (cell type enhanced, 1854.6 nCPM)
- KCNG3: (cell type enhanced, 139.2 nCPM)
- PDE11A: (cell type enriched, 1932.2 nCPM)
- PHAF1: (cell type enhanced, 111.8 nCPM)
- TNS4 (tensin 4): (cell type enhanced, 151.3 nCPM)
- ADAMTS8: (cell type enhanced, 41.4 nCPM)
- CLGN: (cell type enhanced, 141.4 nCPM)
- MUC20: (cell type enhanced, 10.9 nCPM)
- PARD6B: (cell type enhanced, 426.3 nCPM)
- CYP26A1: (cell type enhanced, 26.2 nCPM)
- OR51E1: (cell type enhanced, 130.3 nCPM)
- CLCF1: (cell type enhanced, 76.9 nCPM)
- ODAM (odontogenic, ameloblast associated): (cell type enhanced, 102.5 nCPM)
- BEND4: (cell type enhanced, 24.0 nCPM)
- AFDN: (cell type enhanced, 1110.5 nCPM)
- HOXD11 (homeobox D11): (cell type enhanced, 7.6 nCPM)
- CREB3L4: (cell type enhanced, 153.7 nCPM)
- POTEJ (POTE ankyrin domain family member J): (cell type enriched, 30.4 nCPM)
- GABRQ: (cell type enhanced, 4.7 nCPM)
- STX18: (cell type enhanced, 452.9 nCPM)
- SLC2A10 (solute carrier family 2 member 10): (cell type enhanced, 102.3 nCPM)
- EDN1: (cell type enhanced, 279.9 nCPM)
- UGT2B7: (cell type enhanced, 1022.8 nCPM)
- SHROOM1: (cell type enhanced, 134.4 nCPM)
- SLC5A4: (cell type enhanced, 10.0 nCPM)
- UBE2D2: (cell type enhanced, 2919.2 nCPM)
- ENSG00000288520: (cell type enhanced, 34.5 nCPM)
- SEMG2: (cell type enhanced, 1.4 nCPM)
- RASEF: (cell type enhanced, 549.0 nCPM)
- EDN2: (cell type enhanced, 175.4 nCPM)
- DNAH8 (dynein axonemal heavy chain 8): (cell type enhanced, 28.2 nCPM)
- GABRP: (cell type enhanced, 559.4 nCPM)
- TP53BP2: (cell type enhanced, 579.5 nCPM)
- TRPV6 (transient receptor potential cation channel subfamily V member 6): (cell type enhanced, 17.9 nCPM)
- SLC22A23: (cell type enhanced, 844.8 nCPM)
- RPS6KA5: (cell type enhanced, 1406.0 nCPM)
- TRGC1: (cell type enhanced, 15.7 nCPM)
- POC1B: (cell type enhanced, 237.2 nCPM)
- HOXA6: (cell type enhanced, 1.9 nCPM)
- TMPRSS2: (cell type enhanced, 1305.2 nCPM)
- SNX9: (cell type enhanced, 2921.6 nCPM)
- ELF3: (cell type enhanced, 1509.8 nCPM)
- SEMG1: (cell type enhanced, 2.9 nCPM)
- S100P: (cell type enhanced, 3278.5 nCPM)
- ASTL: (cell type enhanced, 52.5 nCPM)
- SOX17 (SRY-box transcription factor 17): (group enriched, 470.9 nCPM)
- GRAMD1C: (cell type enhanced, 267.2 nCPM)
- GNG4: (cell type enhanced, 98.2 nCPM)
- MYO6: (cell type enhanced, 1170.1 nCPM)
- ZNF816-ZNF321P: (cell type enhanced, 20.9 nCPM)
- CPNE4: (cell type enriched, 4672.5 nCPM)
- ATP6V1C2: (cell type enhanced, 251.1 nCPM)
- MET: (cell type enhanced, 1017.9 nCPM)
- APOL1: (cell type enhanced, 240.0 nCPM)
- SERPINB11: (cell type enhanced, 150.9 nCPM)
- CYP39A1: (cell type enhanced, 86.6 nCPM)
- HSD17B2 (hydroxysteroid 17-beta dehydrogenase 2): (cell type enhanced, 242.9 nCPM)
- TLE1: (cell type enhanced, 1133.3 nCPM)
- KLK4: (group enriched, 517.5 nCPM)
- SLPI: (cell type enhanced, 31818.4 nCPM)
- STEAP2: (group enriched, 1089.6 nCPM)
- HOMER2: (cell type enhanced, 488.2 nCPM)
- ACSL5: (cell type enhanced, 606.6 nCPM)
- MAP4K3 (mitogen-activated protein kinase kinase kinase kinase 3): (cell type enhanced, 1313.0 nCPM)
- RLN1: (cell type enhanced, 19.2 nCPM)
- IRX4: (cell type enhanced, 22.2 nCPM)
- RAD54L: (group enriched, 189.9 nCPM)
- POTEH: (cell type enriched, 61.9 nCPM)
- PMEPA1: (cell type enhanced, 764.8 nCPM)
- TTLL8: (group enriched, 15.1 nCPM)
- C6orf58: (group enriched, 159.0 nCPM)
- NR1D2: (cell type enhanced, 383.9 nCPM)
- LHFPL7: (cell type enhanced, 10.0 nCPM)
- OR5AU1: (cell type enhanced, 3.5 nCPM)
- SESTD1: (cell type enhanced, 950.1 nCPM)
- WNT5B: (cell type enhanced, 310.9 nCPM)
- SPTLC3: (cell type enhanced, 284.3 nCPM)
- NKX3-1: (cell type enriched, 1231.7 nCPM)
- TBL1Y: (cell type enhanced, 111.7 nCPM)
- SCGB3A1: (group enriched, 27328.9 nCPM)
- HOXA10 (homeobox A10): (cell type enhanced, 2.7 nCPM)
- TARP: (cell type enhanced, 71.5 nCPM)
- YOD1 (YOD1 deubiquitinase): (cell type enhanced, 171.1 nCPM)
- COMP: (group enriched, 61.6 nCPM)
- PDE9A: (cell type enhanced, 323.4 nCPM)
- KLK3: (cell type enriched, 23233.5 nCPM)
- EGR4: (cell type enhanced, 21.2 nCPM)
- PSCA (prostate stem cell antigen): (group enriched, 3521.6 nCPM)
- PLPP1: (cell type enriched, 7829.4 nCPM)
- GUCY1A1: (cell type enhanced, 549.7 nCPM)
- PABPC1L2B (poly(A) binding protein cytoplasmic 1 like 2B): (cell type enhanced, 5.3 nCPM)
- RPS6KC1: (cell type enhanced, 477.2 nCPM)
- THSD4: (cell type enhanced, 1259.3 nCPM)
- ENPP3: (cell type enhanced, 375.7 nCPM)
- ZNF827 (zinc finger protein 827): (cell type enriched, 1374.4 nCPM)
- ZC3HAV1 (zinc finger CCCH-type containing, antiviral 1): (cell type enhanced, 980.0 nCPM)
- SYT1: (cell type enhanced, 848.2 nCPM)
- MMP7: (cell type enhanced, 2335.9 nCPM)
- OLFM4: (cell type enhanced, 5605.8 nCPM)
- INSC: (cell type enhanced, 29.9 nCPM)
- CCL20: (cell type enhanced, 784.1 nCPM)
- ZNF761: (cell type enhanced, 74.8 nCPM)
- ADRA2B: (cell type enhanced, 9.3 nCPM)
- FAM110C (family with sequence similarity 110 member C): (cell type enhanced, 139.5 nCPM)
- TMEM121B: (cell type enhanced, 5.9 nCPM)
- ATP11A: (cell type enhanced, 1767.9 nCPM)
- SRD5A2: (cell type enhanced, 144.0 nCPM)
- USP53: (cell type enhanced, 2703.1 nCPM)
- GCNT3: (cell type enhanced, 163.2 nCPM)
- NAP1L2: (cell type enhanced, 29.8 nCPM)
- IGF2BP2: (cell type enhanced, 803.4 nCPM)
- KLK2: (cell type enriched, 7044.4 nCPM)
- CRACR2B: (cell type enhanced, 146.3 nCPM)
- RNF19A: (cell type enhanced, 1004.5 nCPM)
- CDC42EP5: (cell type enhanced, 19.1 nCPM)
- CLDN3: (cell type enhanced, 1468.5 nCPM)
- KCNH6 (potassium voltage-gated channel subfamily H member 6): (cell type enhanced, 27.4 nCPM)
- KMO: (cell type enhanced, 144.5 nCPM)
- CREB3L1: (cell type enhanced, 236.2 nCPM)
- BPIFB2 (BPI fold containing family B member 2): (cell type enriched, 685.8 nCPM)
- PLA2G4D: (cell type enhanced, 7.0 nCPM)
- DHRS7: (cell type enhanced, 1078.1 nCPM)
- POC1B-GALNT4: (cell type enhanced, 1.7 nCPM)
- ALOX15B: (cell type enhanced, 100.1 nCPM)
- UBD: (cell type enhanced, 1.3 nCPM)
- NPDC1: (cell type enhanced, 73.7 nCPM)
- TMEM101 (transmembrane protein 101): (group enriched, 434.3 nCPM)
- SLC44A4: (cell type enhanced, 35.8 nCPM)
- DCDC2 (doublecortin domain containing 2): (cell type enhanced, 606.1 nCPM)
- ADGRF1: (cell type enhanced, 303.8 nCPM)
- H2BC6: (cell type enhanced, 72.4 nCPM)
- MAFK: (cell type enhanced, 123.8 nCPM)
- SLC26A2: (group enriched, 673.4 nCPM)
- MREG: (cell type enhanced, 182.9 nCPM)
- AKAP8: (cell type enhanced, 255.5 nCPM)
- IER3 (immediate early response 3): (cell type enhanced, 178.4 nCPM)
- GK5: (cell type enhanced, 266.1 nCPM)
- FBP1: (cell type enhanced, 456.7 nCPM)
- CP: (cell type enhanced, 522.0 nCPM)
- LMAN1L: (cell type enhanced, 3.1 nCPM)
- ZNF813: (cell type enhanced, 33.8 nCPM)
- MIA3: (cell type enhanced, 304.2 nCPM)
- POTEM: (cell type enriched, 96.4 nCPM)
- POTEG: (cell type enriched, 48.7 nCPM)
- NEDD4L: (cell type enhanced, 2827.6 nCPM)
- CPAMD8: (cell type enhanced, 137.6 nCPM)
- ZNF532: (cell type enhanced, 1097.8 nCPM)
- ENSG00000282278: (cell type enhanced, 434.0 nCPM)
- NIPAL3: (cell type enriched, 611.8 nCPM)
- PSORS1C2: (cell type enhanced, 1.0 nCPM)
- AR: (cell type enhanced, 918.9 nCPM)
- RFPL1: (group enriched, 9.5 nCPM)
- GDA: (group enriched, 1151.2 nCPM)
- RNF39: (cell type enhanced, 2.2 nCPM)
- TGFB3: (cell type enhanced, 73.1 nCPM)
- ENSG00000267748: (cell type enhanced, 21.7 nCPM)
- BMPR1B: (cell type enhanced, 2574.7 nCPM)
- HTR1D: (cell type enhanced, 5.2 nCPM)
- RDH11: (cell type enhanced, 149.2 nCPM)
- STEAP1: (cell type enhanced, 234.6 nCPM)
- MSX1: (group enriched, 372.5 nCPM)
- MYO5B: (cell type enhanced, 584.1 nCPM)
- SEMA3D: (cell type enhanced, 244.6 nCPM)
- RIMKLB: (group enriched, 5303.4 nCPM)
- SCGB1D2: (cell type enhanced, 3156.9 nCPM)
- SYT7: (cell type enhanced, 200.2 nCPM)
- NXPH4: (cell type enhanced, 12.7 nCPM)
- KCNK1: (cell type enhanced, 465.5 nCPM)
- LRRC26: (cell type enhanced, 180.2 nCPM)
- PPP1R1B: (cell type enhanced, 451.0 nCPM)
- ATP2C2: (cell type enhanced, 248.4 nCPM)
- LYPD6B (LY6/PLAUR domain containing 6B): (cell type enhanced, 493.6 nCPM)
- SLC4A11: (cell type enhanced, 75.0 nCPM)
- ANTXR2 (ANTXR cell adhesion molecule 2): (cell type enhanced, 604.3 nCPM)
- SGPP2: (cell type enhanced, 766.4 nCPM)
- MSMB: (cell type enriched, 24515.5 nCPM)
- ISL2: (cell type enhanced, 7.5 nCPM)
- EPHA5: (cell type enhanced, 290.2 nCPM)
- EML5: (cell type enhanced, 383.1 nCPM)
- TCN1: (cell type enhanced, 564.6 nCPM)
- FAM135A: (cell type enhanced, 762.7 nCPM)
- TENM1: (cell type enhanced, 1397.2 nCPM)
- SP8: (group enriched, 14.2 nCPM)
- NAAA: (cell type enhanced, 265.8 nCPM)
- LIF: (cell type enhanced, 136.1 nCPM)
- UPK1A: (group enriched, 187.1 nCPM)
- SLC16A6: (cell type enhanced, 100.5 nCPM)
- SLC30A4: (cell type enriched, 746.6 nCPM)
- SCUBE2: (cell type enhanced, 207.2 nCPM)
- WEE1: (cell type enhanced, 345.2 nCPM)
- ACER2: (cell type enhanced, 374.8 nCPM)
- UNC5D: (cell type enhanced, 683.6 nCPM)
- SLC22A17: (cell type enhanced, 169.4 nCPM)
- HOXD13 (homeobox D13): (cell type enhanced, 16.5 nCPM)
- CXCL14: (cell type enhanced, 2010.8 nCPM)
- USP43: (cell type enhanced, 264.4 nCPM)
- UBE2H: (cell type enhanced, 2954.7 nCPM)
- ATP2C1: (cell type enhanced, 775.9 nCPM)
- NEFH: (cell type enriched, 1739.1 nCPM)
- PRIM2: (cell type enhanced, 479.9 nCPM)
- SPAG9: (cell type enhanced, 1576.5 nCPM)
- CUX2: (cell type enhanced, 760.8 nCPM)
- SORD (sorbitol dehydrogenase): (cell type enhanced, 272.5 nCPM)
- SIM2: (cell type enhanced, 85.0 nCPM)
- AZGP1: (cell type enhanced, 4092.7 nCPM)
- SCGB2A1: (group enriched, 4106.3 nCPM)
- NKX2-6: (group enriched, 2.2 nCPM)
- ATP6V1H: (cell type enhanced, 619.3 nCPM)
- MAFF: (cell type enhanced, 819.0 nCPM)
- GDF7: (cell type enhanced, 28.4 nCPM)
- TM4SF1: (cell type enhanced, 2222.0 nCPM)
- SLC1A1: (cell type enhanced, 408.5 nCPM)
- SCARB2: (cell type enhanced, 501.0 nCPM)
- WNT7B: (cell type enhanced, 52.2 nCPM)
- CHRM1: (cell type enriched, 52.2 nCPM)
- ZNF613: (cell type enhanced, 26.2 nCPM)
- CDYL2: (cell type enhanced, 409.3 nCPM)
- CTBP2: (cell type enhanced, 997.7 nCPM)
- RPS4Y2: (group enriched, 1.2 nCPM)
- RXFP1: (group enriched, 534.9 nCPM)
- DPP4: (cell type enhanced, 367.3 nCPM)
- SPIRE2: (cell type enhanced, 140.8 nCPM)
- RAB3B: (cell type enhanced, 182.1 nCPM)
- LNX1: (cell type enhanced, 998.6 nCPM)
- OPRK1 (opioid receptor kappa 1): (cell type enhanced, 22.1 nCPM)
- ELK4: (cell type enriched, 569.4 nCPM)
- PI15: (group enriched, 105.1 nCPM)
- TGM4: (group enriched, 10.3 nCPM)
- DMXL1: (cell type enriched, 1370.6 nCPM)
- GRHL2: (cell type enhanced, 959.5 nCPM)
- GRAMD2B: (cell type enhanced, 902.3 nCPM)
- ELAPOR1: (cell type enhanced, 738.4 nCPM)
- TMEM120B: (cell type enhanced, 267.1 nCPM)
- WNT5A: (cell type enhanced, 206.1 nCPM)
- AFF3: (cell type enhanced, 3187.8 nCPM)
- CPE: (cell type enhanced, 1636.6 nCPM)
- TCIM (transcriptional and immune response regulator): (cell type enhanced, 662.7 nCPM)
- TMEFF2: (cell type enhanced, 655.7 nCPM)
- LXN: (cell type enhanced, 249.5 nCPM)
- DENND2C: (cell type enhanced, 896.4 nCPM)
- ACP3: (cell type enriched, 24144.5 nCPM)
- PNPLA7: (cell type enhanced, 116.4 nCPM)
- ARL5B: (cell type enhanced, 440.9 nCPM)
- ATP13A3: (cell type enhanced, 981.3 nCPM)
- RFPL2: (cell type enhanced, 27.4 nCPM)
- EDAR: (cell type enhanced, 16.6 nCPM)
- PAX2: (group enriched, 152.3 nCPM)
- GCSAML: (cell type enhanced, 57.1 nCPM)
- SLC26A5: (cell type enhanced, 92.3 nCPM)
- SPTSSB: (group enriched, 213.1 nCPM)
- ASRGL1 (asparaginase and isoaspartyl peptidase 1): (cell type enhanced, 452.0 nCPM)
- RHOV: (cell type enhanced, 319.0 nCPM)
- SHROOM3: (cell type enhanced, 3503.2 nCPM)
- CPA6: (cell type enhanced, 937.5 nCPM)
- ARFGEF3: (cell type enhanced, 625.8 nCPM)
- ID1: (cell type enhanced, 1685.4 nCPM)
- MUC16: (cell type enhanced, 474.1 nCPM)
- OR7C1: (cell type enhanced, 15.5 nCPM)
- EXPH5 (exophilin 5): (cell type enhanced, 405.3 nCPM)
- FOXQ1: (cell type enhanced, 193.1 nCPM)
- PAEP: (cell type enriched, 17493.3 nCPM)
- OR51D1: (cell type enhanced, 1.2 nCPM)
- HIVEP2: (cell type enhanced, 1348.5 nCPM)
- NUPR1: (cell type enhanced, 64.6 nCPM)
- RHPN2: (cell type enhanced, 444.7 nCPM)
- PAX8: (cell type enhanced, 1013.6 nCPM)
- TBX3: (cell type enhanced, 411.3 nCPM)
- TEAD1 (TEA domain transcription factor 1): (cell type enhanced, 1776.2 nCPM)
- PCDH8: (cell type enhanced, 7.9 nCPM)
- LCN2: (cell type enhanced, 6844.9 nCPM)
- SLC30A2: (cell type enhanced, 91.8 nCPM)
- HOXB13 (homeobox B13): (cell type enhanced, 138.5 nCPM)
- WWC1: (cell type enhanced, 2359.1 nCPM)
- TRPM8: (group enriched, 178.5 nCPM)
- LRATD2: (cell type enhanced, 292.5 nCPM)
- LRRC9: (group enriched, 323.9 nCPM)
- NPY: (cell type enriched, 826.1 nCPM)
- CYP4F8: (cell type enhanced, 2.2 nCPM)
- PPP3CA: (cell type enhanced, 2545.2 nCPM)
- NLRP8: (cell type enhanced, 4.3 nCPM)
- CDKL4: (cell type enhanced, 72.7 nCPM)
- STC1: (cell type enhanced, 447.1 nCPM)
- CDKN2AIP: (cell type enhanced, 301.0 nCPM)
- HRH1: (cell type enhanced, 244.0 nCPM)
- POTEE: (group enriched, 18.3 nCPM)
- C2CD4B: (cell type enhanced, 193.6 nCPM)
- IL6ST: (cell type enhanced, 1204.2 nCPM)
- PISD: (cell type enhanced, 548.5 nCPM)
- RASD1: (cell type enhanced, 455.5 nCPM)
- SLC15A1: (group enriched, 248.0 nCPM)
- CRISPLD1: (cell type enhanced, 353.1 nCPM)
- TNFSF15: (cell type enhanced, 74.4 nCPM)
- GATA2: (cell type enhanced, 279.7 nCPM)
- ARHGAP6: (cell type enhanced, 1520.0 nCPM)
- CRIM1: (cell type enhanced, 1163.5 nCPM)
- ZNF552: (cell type enhanced, 221.0 nCPM)
- PRAC2 (PRAC2 small nuclear protein): (cell type enhanced, 25.4 nCPM)
- ERN2: (cell type enhanced, 153.3 nCPM)
- CHRNA2 (cholinergic receptor nicotinic alpha 2 subunit): (group enriched, 34.5 nCPM)
- OR51E2: (group enriched, 148.4 nCPM)
- CDH1: (cell type enhanced, 1175.0 nCPM)
- MUC5B: (group enriched, 1170.9 nCPM)
- FOLH1: (group enriched, 1456.5 nCPM)
- ANKRD55: (cell type enhanced, 211.0 nCPM)
- PAPSS1: (cell type enhanced, 943.6 nCPM)
- DDX52: (cell type enhanced, 159.8 nCPM)
- CABLES1: (cell type enhanced, 1282.4 nCPM)
- DYNLT3 (dynein light chain Tctex-type 3): (group enriched, 399.2 nCPM)
- RIPK4: (cell type enhanced, 277.4 nCPM)
- B4GALNT3: (cell type enhanced, 546.2 nCPM)
- MGAT5: (cell type enhanced, 1424.9 nCPM)
- SPDEF (SAM pointed domain containing ETS transcription factor): (cell type enhanced, 225.9 nCPM)
- SLC45A4: (cell type enhanced, 393.8 nCPM)
- POTEI: (group enriched, 8.5 nCPM)
- RIPK2 (receptor interacting serine/threonine kinase 2): (cell type enhanced, 399.3 nCPM)
- ASTN2: (cell type enhanced, 1015.0 nCPM)
- SLC39A6 (solute carrier family 39 member 6): (cell type enhanced, 585.7 nCPM)
- SNCG: (cell type enhanced, 655.8 nCPM)
- FOXA1: (cell type enhanced, 293.2 nCPM)
- ZNF888: (cell type enhanced, 50.4 nCPM)
- GREB1: (group enriched, 742.8 nCPM)
- FGF13: (cell type enhanced, 817.0 nCPM)
- CYP4X1: (cell type enhanced, 114.0 nCPM)
- MIPOL1: (cell type enriched, 1813.3 nCPM)
- CWH43: (cell type enhanced, 236.6 nCPM)
- IL36R: (cell type enhanced, 92.2 nCPM)
- RHEX: (cell type enhanced, 1237.2 nCPM)
- DMBT1 (deleted in malignant brain tumors 1): (cell type enhanced, 644.8 nCPM)
- PLEKHS1 (pleckstrin homology domain containing S1): (cell type enhanced, 139.3 nCPM)
- CNTNAP2: (cell type enhanced, 1369.2 nCPM)
- BPIFB1: (group enriched, 5146.7 nCPM)
- EN2: (cell type enhanced, 10.3 nCPM)
- PIGR: (cell type enhanced, 2770.1 nCPM)
- ANO7: (cell type enhanced, 145.0 nCPM)
- MIA (MIA SH3 domain containing): (cell type enhanced, 91.4 nCPM)
- IDO2: (group enriched, 245.6 nCPM)
- RCAN3: (cell type enhanced, 377.8 nCPM)
- BRINP3: (cell type enhanced, 373.5 nCPM)
- NPBWR1: (cell type enhanced, 1.2 nCPM)
- LOC102723971: (cell type enhanced, 1.6 nCPM)
- PRKD1: (cell type enhanced, 1753.5 nCPM)
- ALCAM: (cell type enhanced, 1692.7 nCPM)
- LRRC41: (cell type enhanced, 515.9 nCPM)
- CPLX3: (group enriched, 1.5 nCPM)
- IL17REL: (cell type enhanced, 13.6 nCPM)
- GALNT7: (cell type enhanced, 912.7 nCPM)
- ENTPD5: (cell type enhanced, 252.8 nCPM)
- TRIM31: (cell type enhanced, 21.3 nCPM)
- GADD45A: (cell type enhanced, 1252.3 nCPM)
- GAST: (group enriched, 171.0 nCPM)
- HSD17B13: (cell type enhanced, 68.0 nCPM)
- MLPH: (cell type enhanced, 335.1 nCPM)
- VSIG2: (cell type enhanced, 292.8 nCPM)
- SPSB1 (splA/ryanodine receptor domain and SOCS box containing 1): (cell type enhanced, 422.8 nCPM)
- GABRG3: (cell type enhanced, 482.2 nCPM)
- MYOF: (cell type enhanced, 1114.0 nCPM)
- LSAMP: (cell type enhanced, 2797.7 nCPM)
- CXCL6: (cell type enhanced, 112.3 nCPM)
- PDE8B: (cell type enhanced, 54.8 nCPM)
- SGMS2: (cell type enhanced, 1004.0 nCPM)
- CFAP69: (group enriched, 537.7 nCPM)
- RARRES1: (cell type enhanced, 3433.9 nCPM)
- ENHO: (cell type enhanced, 38.3 nCPM)
- TNFRSF19: (cell type enhanced, 252.6 nCPM)

Gene class: Elevated expression in Glandular cells (cell type group)
